Organism: Homo sapiens
Source: Harmonizome dataset Pathway Commons Protein-Protein Interactions
Set type: interacting protein
Association: protein-protein associations from low-throughput or high-throughput protein-protein interaction data
Measurement: association by data aggregation

Genes (706):
AASS, ABCB6, ABCB7, ABCC1, ABCD3, ABHD12, ABL1, ABL2, ACAD11, ACOT8, ACSL3, ACTB, ACTL6A, ACVR1, AFG3L2, AIFM1, AIP, AKAP8, AKAP8L, AKT1, ALDH18A1, ALDH1B1, ALG1, ALK, ALYREF,
ANKHD1, ANKRD13A, ARAF, ARCN1, ARF4, ARHGAP21, ARHGEF2, ARL1, ARL8A, ASPH, ASS1, ATG7, ATP1A1, ATP1B3, ATP2A2, ATP5F1A, ATP5F1C, ATP5F1D, ATP5MF, ATP5MG, ATP5MK, ATP5PB, ATP5PD, ATP5PF, ATP5PO,
ATXN10, ATXN2L, AUP1, AURKA, AURKB, AXL, AZI2, BAG2, BAG3, BAX, BCAP31, BCL10, BCR, BIRC2, BMP2K, BSG, BTK, BTRC, BZW1, C1QBP, C3, CALM1, CAMKK2, CANX, CARM1,
CAV1, CCDC124, CCDC47, CCDC85C, CCN1, CCT2, CCT3, CCT4, CCT5, CCT6A, CCT7, CCT8, CD14, CD36, CDC37, CDIPT, CDK1, CEPT1, CHCHD3, CHCHD6, CHD4, CHP1, CHTF18, CHUK, CLGN,
CLN3, CLPB, CLPP, CLPTM1, CLPTM1L, CLPX, CLTA, CNNM3, COPG1, COPG2, COQ8A, COX15, COX17, COX4I1, COX5A, COX6C, COXFA4, CPT2, CSE1L, CSNK1D, CSNK1E, CSTF1, CTTN, CUL1, CUL3,
CYB5B, CYB5R3, CYC1, DAD1, DDOST, DDX1, DDX20, DDX3X, DDX52, DHCR7, DHRS7, DHRS7B, DHX15, DIABLO, DIMT1, DNAJA1, DNAJA2, DNAJA3, DNAJA4, DNAJB6, DNAJC11, DNAJC7, DPM1, DYNC1H1, DZIP3,
ECPAS, EEF1B2, EEF1G, EEF2, EFTUD2, EIF2S1, EIF3E, EIF3I, EIF4A1, EIF4ENIF1, ELOB, ELOC, ELP1, EMD, EP400, EPHA2, EPHB4, EPHX1, EPRS1, ERC1, ERCC3, ERLIN2, ESYT2, ETFA, FADD,
FAM162A, FAM186B, FANCD2, FANCI, FARSA, FASTKD5, FBL, FBXW11, FBXW7, FBXW8, FER, FKBP8, GANAB, GCDH, GCN1, GDI2, GEMIN4, GHITM, GID8, GIGYF1, GLMN, GNB3, GOLT1B, GTF2I, GTF3C1,
GTF3C2, GTF3C3, GTF3C4, GTF3C5, H2BC13, H3-4, HACD3, HACE1, HACL2, HADHA, HADHB, HASPIN, HDAC1, HDAC2, HELLS, HIGD1A, HM13, HNRNPA0, HNRNPD, HNRNPDL, HNRNPF, HNRNPK, HNRNPM, HRAS, HSD17B12,
HSP90AA1, HSP90AB1, HSPA4, HSPA6, HSPA8, HSPB1, HSPBP1, HSPD1, HSPH1, HUWE1, HYOU1, IARS1, IDH3A, IDH3B, IDH3G, IGF2BP1, IGF2BP2, IKBKB, IKBKE, IKBKG, IL1A, IL1B, IL1R1, IL1RAP, IL33R,
ILF2, IMMT, IMPDH2, IPO13, IPO4, IPO7, IPO9, IQCB1, IQGAP2, IQGAP3, IQSEC1, IRAK1BP1, IRAK2, IRAK3, IRAK4, IRF4, IRF7, IRS4, ITCH, ITGAM, JAK1, JUN, KPNA2, KPNA4, KPNB1,
KRTCAP2, LAMP1, LETM1, LIMD1, LIMK1, LIMK2, LMAN1, LMAN2, LMNA, LONP1, LPGAT1, LRPPRC, LTN1, LY96, LYPLAL1, M6PR, MAD2L1, MAGED1, MAIP1, MAP2K3, MAP2K4, MAP2K6, MAP2K7, MAP3K1, MAP3K3,
MAP3K7, MAP4K2, MAP4K3, MAP4K5, MAPK14, MAPK8, MAPKAP1, MARS1, MAX, MBOAT7, MBP, MCM7, MERTK, MLF2, MLLT11, MMS19, MOGS, MRPS22, MRPS34, MSH2, MSH3, MSH6, MST1R, MTA2, MYBBP1A,
MYC, MYD88, MYO5C, MYO9A, MYO9B, NAP1L1, NCKAP1, NDUFA13, NDUFA5, NDUFA8, NDUFAF3, NDUFAF4, NDUFS1, NDUFS2, NDUFS3, NDUFS7, NEDD4L, NEK9, NF1, NFKB1, NFKBIA, NFXL1, NIPSNAP1, NLRP12, NLRX1,
NOMO3, NONO, NOP56, NPC1, NPEPPS, NT5DC2, NTRK3, NUAK1, NUCLEOLIN, NUP133, NUP153, NUP205, NUP93, OAT, OSBPL8, P4HA1, PABPC1, PALD1, PARP1, PCBP1, PCBP2, PCNA, PCYOX1, PDS5A, PEG10,
PELI1, PELI2, PELI3, PELO, PGRMC1, PGRMC2, PHB1, PHB2, PHGDH, PI4KA, PIGN, PIK3R4, PIN1, PINK1, PJA1, PLK1, PLOD3, PNKD, POLD1, POLDIP2, POLE, POLR2A, POLR2B, POLR2H, PPM1A,
PPM1B, PPP1CA, PPP1R12A, PPP2CA, PPP2CB, PPP2R1A, PPP2R1B, PPP2R5C, PPP3CB, PPP6C, PPT1, PRKAR1A, PRKCD, PRKCI, PRKCZ, PRKD2, PRKDC, PRPF6, PRRC2B, PSMA1, PSMA2, PSMA3, PSMA4, PSMA5, PSMA7,
PSMB1, PSMB3, PSMB4, PSMB5, PSMC1, PSMC2, PSMC3, PSMC4, PSMC6, PSMD2, PSMD3, PSMD4, PSMD6, PSME4, PTGES2, PTK2, PTK2B, PTPN14, PTRH2, RAB10, RAB11A, RAB14, RAB1B, RAB21, RAB5C,
RAB6A, RAB7A, RAD23A, RAF1, RANBP1, RANBP2, RANBP9, RBBP4, RCAN1, RCN2, RELA, RFC2, RFC3, RFC5, RFT1, RHOT1, RIF1, RIPK2, RLIM, RNF20, RNF31, RNF40, RNGTT, RNH1, RPL12,
RPL13, RPL15, RPL17, RPL18, RPL19, RPL21, RPL22, RPL23, RPL23A, RPL26, RPL27, RPL29, RPL3, RPL35, RPL36, RPL4, RPL5, RPL6, RPL7, RPL8, RPLP1, RPLP2, RPN1, RPN2, RPP30,
RPS14, RPS27, RPS28, RPS3A, RPS4X, RPS6, RPSA, RPTOR, RUVBL1, RUVBL2, S100A8, S100A9, SACM1L, SAMHD1, SARM1, SARS1, SASH1, SCAMP3, SCO2, SDF4, SDHA, SEC22B, SEC61A1, SEC61A2, SEC61B,
SEL1L, SERBP1, SESTD1, SFXN1, SFXN4, SGPL1, SHOC2, SIGIRR, SIGMAR1, SKP1, SLC16A1, SLC1A5, SLC25A1, SLC25A10, SLC25A11, SLC25A12, SLC25A13, SLC25A18, SLC25A22, SLC25A3, SLC25A4, SLC25A5, SLC25A6, SLC37A4, SLC39A14,
SLC3A2, SLIT2, SLK, SMARCA5, SMARCC1, SMC2, SMC4, SNRNP200, SNRPF, SPNS1, SPTLC1, SQOR, SQSTM1, SRPRB, SRSF2, SSR1, SSR3, SSR4, ST13, STAT1, STAT2, STAT3, STING1, STIP1, STK4,
STOML2, STT3A, STT3B, STUB1, SUCLG1, SUMO1, SURF4, SV2A, SYNGR1, SYNJ2BP, TAB1, TAB2, TAGLN2, TANK, TARDBP, TARS2, TBK1, TBKBP1, TCAF1, TCP1, TECR, TELO2, TFRC, TICAM2, TIFA,
TIMM10, TIMM23, TIMM50, TIRAP, TLK2, TLR10, TLR2, TLR4, TLR5, TLR6, TLR7, TLR8, TLR9, TM9SF2, TM9SF3, TMCO1, TMED10, TMED2, TMEM109, TMEM205, TMEM259, TMEM33, TMPO, TMX1, TNFAIP3,
TNFRSF13B, TNPO2, TNPO3, TNS2, TOLLIP, TOM1L1, TOMM22, TOMM70, TOP1, TOP2A, TRAF2, TRAF4, TRAF6, TRIM28, TRIM32, TRIP13, TRMT1L, TRMT2A, TRMT61B, TRRAP, TTC1, TTC27, TUBA4A, TUBB, TUBB2A,
TUBB3, TUBB4A, TUBB4B, TUBB6, TUBG1, TUBGCP2, TXN, TYK2, U2SURP, UBA52, UBC, UBD, UBE2C, UBE2N, UBE2V1, UBE3C, UBR1, UBR2, UFL1, UNC45A, UNC93B1, UQCRC1, UQCRC2, USP7, VAMP3,
VAPA, VASP, VAT1, VDAC1, VDAC2, VIM, VPS35, WDR77, WRNIP1, XIAP, XPO1, XPO5, XPOT, XRCC5, XRCC6, XRN1, YBX1, YIPF3, YIPF5, YTHDC2, YTHDF1, YWHAB, YWHAE, YWHAQ, YWHAZ,
ZC3H12A, ZC3H12C, ZMPSTE24, ZNF121, ZNF281, ZNG1F

Gene list: IRAK1
interleukin-1 receptor-associated kinase 1. This gene encodes the interleukin-1 receptor-associated kinase 1, one of two putative serine/threonine kinases that become associated with the interleukin-1 receptor (IL1R) upon stimulation. This gene is partially responsible for IL1-induced upregulation of the transcription factor NF-kappa B. Alternatively spliced transcript variants encoding different isoforms have been found for this gene. [provided by RefSeq, Jul 2008] (NCBI Entrez Gene Database, 3654)
Link: http://www.ncbi.nlm.nih.gov/gene/3654
